cellular response to antibiotic
Mus musculus, Gene Ontology annotations

Any process that results in a change in state or activity of a cell (in terms of movement, secretion, enzyme production, gene expression, etc.) as a result of an antibiotic stimulus. An antibiotic is a chemical substance produced by a microorganism which has the capacity to inhibit the growth of or to kill other microorganisms.

Identifier: GO:0071236
Parent terms: is a response to antibiotic; is a cellular response to chemical stimulus
Child terms with annotated genes: cellular response to trichostatin A (6); cellular response to actinomycin D (3)
Aspect: biological process
Evidence codes: IDA direct assay; IEA electronic annotation; ISO sequence orthology; ISS sequence or structural similarity

Genes annotated directly (8):
- Cdkn1b (cyclin dependent kinase inhibitor 1B): acts upstream of or within, IDA PMID:19056892
- Crip1 (cysteine-rich protein 1): involved in, ISO; ISS PMID:20415737
- Mdm2 (MDM2 proto-oncogene): involved in, IEA
- Pla2g4a (phospholipase A2, group IVA (cytosolic, calcium-dependent)): acts upstream of or within, IDA PMID:17293613
- Pla2g4f (phospholipase A2, group IVF): acts upstream of or within, IDA PMID:17293613
- Scn3a (sodium channel, voltage-gated, type III, alpha): involved in, ISO
- Slc9a1 (solute carrier family 9 (sodium/hydrogen exchanger), member 1): involved in, IEA
- Star (steroidogenic acute regulatory protein): involved in, IEA

Further genes annotated to more specific terms (8):
Actr3 Ezh2 Hdac2 Hdac8 Mef2c Mir208b Rpl23 Trp53
